peripheral nervous system disease
Rattus norvegicus, Rat Genome Database disease ontology annotations

A nervous system disease that affects the peripheral nervous system.

Identifier: DOID:574
Synonyms: peripheral nerve disease; peripheral nerve diseases; peripheral nervous system diseases; Peripheral Nervous System Disorders; PNS (peripheral nervous system) diseases; PNS Disease
Parent terms: is a nervous system disease
Child terms with annotated genes: autoimmune disease of peripheral nervous system (58); mitochondrial DNA depletion syndrome 6 (1); Harel-Yoon syndrome (1); leprosy (34); autonomic nervous system disease (69); mononeuropathy (159); peripheral nervous system neoplasm (146); polyneuropathy (121); neuritis (188); radiculopathy (3); nerve compression syndrome (4); neuropathy (2430); Tarlov Cysts (1); INTELLECTUAL DEVELOPMENTAL DISORDER WITH OR WITHOUT PERIPHERAL NEUROPATHY (1); Peripheral Nerve Injuries (43); Peripheral Neuropathy, Myopathy, Hoarseness, and Hearing Loss (1); Intellectual Developmental Disorder with Speech Delay and Axonal Peripheral Neuropathy (1); Neuralgia (61); Inherited Peripheral Neuropathy (2); Amyloid Neuropathies (12); Congenital Myopathy with Neuropathy and Deafness (1); Congenital Pain Insensitivity (21); diabetic neuropathy (81)
Further genes annotated only to more specific terms: 2563
Evidence codes: IEP expression pattern; IMP mutant phenotype; ISO sequence orthology

Genes annotated directly (60):
- Dapk1 (death associated protein kinase 1): ISO from CTD PMID:23872714
- Gstt1 (glutathione S-transferase theta 1): susceptibility, ISO PMID:21435719
- Pnpla6 (patatin like domain 6, lysophospholipase): ISO from CTD PMID:20188121
- Abca1 (ATP binding cassette subfamily A member 1): ISO from CTD PMID:21245421
- Cdkn2a (cyclin-dependent kinase inhibitor 2A): ISO from CTD PMID:23872714
- Ctla4 (cytotoxic T-lymphocyte-associated protein 4): ISO from CTD PMID:21228734
- Ercc1 (ERCC excision repair 1, endonuclease non-catalytic subunit): ISO from CTD PMID:20979931
- Il6 (interleukin 6): ISO from CTD PMID:18270703
- Igf1 (insulin-like growth factor 1): ISO from CTD PMID:8866126
- Slc12a6 (solute carrier family 12, member 6): ISO from CTD PMID:21245421
- Abcc1 (ATP binding cassette subfamily C member 1): ISO from CTD PMID:20864405
- Npy (neuropeptide Y): ISO from CTD PMID:17686523
- Gje1 (gap junction protein, epsilon 1): ISO from CTD PMID:21228734
- Pmp22 (peripheral myelin protein 22): ISO from CTD PMID:12427913
- Sod2 (superoxide dismutase 2): ISO from CTD PMID:20864405
- Atf3 (activating transcription factor 3): ISO from CTD PMID:17686523
- Gstp1 (glutathione S-transferase pi 1): ISO from CTD PMID:20979931 | severity, ISO PMID:19223573
- Icam1 (intercellular adhesion molecule 1): ISO from CTD PMID:21245421
- Casp9 (caspase 9): ISO from CTD PMID:20864405
- Psmb1 (proteasome 20S subunit beta 1): ISO from CTD PMID:21228734
- Gli1 (GLI family zinc finger 1): ISO from CTD PMID:20864405
- Tnfrsf10b (TNF receptor superfamily member 10b): ISO from CTD PMID:19652058
- Mmp3 (matrix metallopeptidase 3): ISO from CTD PMID:18754875
- Rhobtb2 (Rho-related BTB domain containing 2): ISO from CTD PMID:20864405
- Gjb3 (gap junction protein, beta 3): ISO from CTD PMID:11309368
- Ercc3 (ERCC excision repair 3, TFIIH core complex helicase subunit): ISO from CTD PMID:20864405
- Dync1i1 (dynein cytoplasmic 1 intermediate chain 1): ISO from CTD PMID:21228734
- Mki67 (marker of proliferation Ki-67): ISO from CTD PMID:20864405
- Nefh (neurofilament heavy chain): ISO from CTD PMID:10447555
- Prkce (protein kinase C, epsilon): ISO from CTD PMID:20726883
- Xk (X-linked Kx blood group antigen, Kell and VPS13A binding protein): ISO from CTD PMID:11761473
- Jun (Jun proto-oncogene, AP-1 transcription factor subunit): ISO from CTD PMID:17686523
- Ngf (nerve growth factor): ISO from CTD PMID:15319252
- Apoa4 (apolipoprotein A4): ISO PMID:2050689
- Tlr3 (toll-like receptor 3): IEP PMID:20638911
- Artn (artemin): IEP PMID:20302919; IMP PMID:18344995
- Gan (gigaxonin): ISO from CTD PMID:19398414
- Uchl1 (ubiquitin C-terminal hydrolase L1): ISO from CTD PMID:16797537
- Cpt1c (carnitine palmitoyltransferase 1c): ISO from CTD PMID:20864405
- Sox8 (SRY-box transcription factor 8): ISO from CTD PMID:20864405
- Serpinb2 (serpin family B member 2): ISO from CTD PMID:21245421
- Ltc4s (leukotriene C4 synthase): IEP PMID:19908283
- Gfap (glial fibrillary acidic protein): ISO from CTD PMID:10447555
- Csf3 (colony stimulating factor 3): ISO from CTD PMID:9740541
- Mbl2 (mannose binding lectin 2): ISO from CTD PMID:20864405
- Ppard (peroxisome proliferator-activated receptor delta): ISO from CTD PMID:20864405
- Cacna1h (calcium voltage-gated channel subunit alpha1 H): ISO from CTD PMID:30552955
- Igf1r (insulin-like growth factor 1 receptor): ISO from CTD PMID:20864405
- Cacna1b (calcium voltage-gated channel subunit alpha1 B): ISO from CTD PMID:22891239
- Abcb1a (ATP binding cassette subfamily B member 1A): ISO from CTD PMID:16950614
- Aurka (aurora kinase A): ISO from CTD PMID:20864405
- Alox12 (arachidonate 12-lipoxygenase, 12S type): ISO from CTD PMID:20864405
- Ercc4 (ERCC excision repair 4, endonuclease catalytic subunit): ISO from CTD PMID:20864405
- Myo5a (myosin VA): ISO from CTD PMID:20864405
- Myot (myotilin): ISO from CTD PMID:15111675
- Cyp2c79 (cytochrome P450, family 2, subfamily c, polypeptide 79): ISO from CTD PMID:27736846
- Tcf4 (transcription factor 4): ISO from CTD PMID:21228734
- Erbb4 (erb-b2 receptor tyrosine kinase 4): ISO PMID:14555954
- Dpyd (dihydropyrimidine dehydrogenase): ISO from CTD PMID:20864405
- mt-Nd1 (NADH dehydrogenase 1, mitochondrial): ISO PMID:17684475
